# congenital malabsorptive diarrhea 4

Organism: Homo sapiens
Source: Rat Genome Database disease ontology annotations
Evidence codes: EXP inferred from experiment; IAGP association of genotype and phenotype

A congenital diarrhea characterized by severe intestinal malabsorption and an absence of enteroendocrine cells that has material basis in mutation in the gene encoding neurogenin-3 (NEUROG3) on chromosome 10q21.3.

Genes annotated directly (1):
- NEUROG3 (neurogenin 3): EXP from CTD; IAGP from ClinVar; IAGP from OMIM; 3 more

Identifier: DOID:0060779
Synonyms: congenital malabsorptive diarrhea 4 with diabetes mellitus and combined pituitary hormone deficiency; congenital malabsorptive diarrhea due to paucity of enteroendocrine cells; congenital malabsorptive diarrhea with diabetes mellitus and combined pituitary hormone deficiency; congenital malabsorptive diarrhoea 4; congenital malabsorptive diarrhoea due to paucity of enteroendocrine cells; DIAR4
Parent terms: is a secretory diarrhea; is a autosomal recessive disease; is a congenital diarrhea; is a Malabsorption Syndromes
